# determination of digestive tract left/right asymmetry

Organism: Homo sapiens
Source: Gene Ontology annotations
Aspect: biological process
Evidence codes: IMP mutant phenotype; ISS sequence or structural similarity

Determination of the asymmetric location of various parts of the digestive tract with respect to the left and right halves of the organism. The digestive tract is the anatomical structure through which food passes and is processed.

Genes annotated directly (6):
- DNAAF1 (dynein axonemal assembly factor 1): involved in, IMP PMID:19944405
- ZIC3 (Zic family zinc finger 3): involved in, IMP PMID:9354794
- CCDC40 (coiled-coil domain 40 molecular ruler complex subunit): involved in, IMP PMID:22693285
- DNAAF19 (dynein axonemal assembly factor 19): involved in, IMP PMID:22581229
- CCDC39 (coiled-coil domain 39 molecular ruler complex subunit): involved in, IMP PMID:22693285
- MEGF8 (multiple EGF like domains 8): involved in, ISS

Further genes annotated to more specific terms (1):
NPHP3

Identifier: GO:0071907
Synonyms: determination of gut left/right asymmetry; determination of left/right asymmetry of the digestive tract
Parent terms: is a determination of left/right symmetry; part of digestive tract development
Child terms with annotated genes: determination of intestine left/right asymmetry (1); determination of stomach left/right asymmetry (1)
